Platelet degranulation
Rattus norvegicus, Reactome, Enrichment Map gene sets

Identifier: R-RNO-114608.1
Note: members projected from human orthologs

Genes (118):
Tuba4a, Vcl, Hrg, Sparc, Cd63, Habp4, Actn1, Pcyox1l, Psap, Lhfpl2, Itga2b, Gas6, Endod1, Cd36, F8, Cfd, Tgfb1, Actn4, Srgn, Tgfb2, Kng1, Selenop, Tagln2, Igf1, Mmrn1,
Cyb5r1, Maged2, Pdgfb, Sccpdh, Pdgfa, Itgb3, Apoh, Igf2, Phactr2, Scg3, Alb, Orm1, Fgb, Ola1, Qsox1, Tor4a, Manf, Ly6g6f, Serpine1, Clu, Pcdh7, Pecam1, Plg, Ppbp, Fgg,
Selp, F13a1, Serpina1, Serping1, Apoa1, Actn2, Lefty2, Cd9, Tex264, Apool, Nhlrc2, Timp3, Lgals3bp, Tf, Itih3, Brpf3, Vegfb, Vti1b, Tmx3, Fn1, A2m, Aldoa, Cd109, Cyrib, Aplp2,
Ahsg, Pf4, A1bg, Timp1, Pros1, Cdc37l1, Itih4, Serpina4, Rarres2, Stxbp2, Ctsw, Fam3c, Thbs1, Actg1, Vegfd, Calm3, Chid1, Hgf, Wdr1, Fermt3, Flna, Egf, Abcc4, Islr, Spp2,
Serpinf2, Lamp2, Sod1, Vegfc, Lefty1, Anxa5, Fga, Sytl4, Tgfb3, Tmsb4x, Plek, Vegfa, Tln1, Clec3b, App, Ecm1, Rab27b, Gtpbp2
